# Cluster Headache

Organism: Homo sapiens
Source: Rat Genome Database disease ontology annotations
Evidence codes: IAGP association of genotype and phenotype

A primary headache disorder that is characterized by severe, strictly unilateral PAIN which is orbital, supraorbital, temporal or in any combination of these sites, lasting 15-180 min. occurring 1 to 8 times a day. The attacks are associated with one or more of the following, all of which are ipsilateral: conjunctival injection, lacrimation, nasal congestion, rhinorrhea, facial SWEATING, eyelid EDEMA, and miosis. (International Classification of Headache Disorders, 2nd ed. Cephalalgia 2004: suppl 1)

Genes annotated directly (2):
- DNMT3A (DNA methyltransferase 3 alpha): IAGP from ClinVar PMID:28492532
- ADH4 (alcohol dehydrogenase 4 (class II), pi polypeptide): IAGP PMID:24469609

Identifier: DOID:9007081
Synonyms: Atypical Cluster Headache; Atypical Cluster Headaches; Chronic Cluster Headache; Chronic Cluster Headaches; Ciliary Neuralgia; Ciliary Neuralgias
Parent terms: is a Trigeminal Autonomic Cephalalgias
